Organism: Danio rerio
Source: Alliance of Genome Resources disease annotations
Evidence codes: IEA electronic annotation

Associated genes (3):
- cxcl8a (C-X-C motif chemokine ligand 8a): implicated via orthology, IEA based on CXCL8 (Hsa)
- cxcl8b.1 (C-X-C motif chemokine ligand 8b, tandem duplicate 1): implicated via orthology, IEA based on CXCL8 (Hsa)
- cxcl8b.3 (C-X-C motif chemokine ligand 8b, tandem duplicate 3): implicated via orthology, IEA based on CXCL8 (Hsa)

Disease: autoimmune uveitis
An autoimmune disease of eyes, ear, nose and throat that is located in the uvea.
Identifier: DOID:0040088
Parent terms: is a autoimmune disease of eyes, ear, nose and throat; is a uveitis
